Organism: Mus musculus
Source: miEAA, GO Annotations indirect mature

microRNAs (2):
- mmu-miR-24-3p
- mmu-miR-149-5p

microRNA set: actomyosin contractile ring assembly actin filament organization (GO:2000689)
